GO term: clathrin-dependent endocytosis
Species: Saccharomyces cerevisiae S288C
Database: Gene Ontology annotations
Description: An endocytosis process that begins when material is taken up into clathrin-coated pits, which then pinch off to form clathrin-coated endocytic vesicles.
Identifier: GO:0072583
Synonyms: clathrin coated pit-dependent endocytosis; clathrin-mediated endocytosis; CME
Parent terms: is a receptor-mediated endocytosis
Child terms with annotated genes: clathrin coat disassembly (2)
Aspect: biological process
Evidence codes: IBA biological aspect of ancestor; IEA electronic annotation; IMP mutant phenotype

Genes annotated directly (7):
- APL3 (Apl3p): involved in, IEA; IBA
- APM4 (Apm4p): involved in, IBA
- CLC1 (clathrin light chain CLC1): involved in, IBA
- SWA2 (auxilin-like protein SWA2): involved in, IBA
- UBX3 (clathrin-mediated endocytosis regulator UBX3): involved in, IMP PMID:26362318
- YAP1801 (Yap1801p): involved in, IEA; IBA
- YAP1802 (Yap1802p): involved in, IEA; IBA

Further genes annotated to more specific terms (1):
- SSA1 (Hsp70 family ATPase SSA1)
